Organism: Mus musculus
Source: miEAA, GO Annotations mature

microRNAs (4):
- mmu-miR-200b-3p
- mmu-miR-1a-3p
- mmu-miR-199a-5p
- mmu-miR-199b-5p

microRNA set: negative regulation of cardiac muscle cell proliferation (GO:0060044)
